Lmo2
Mus musculus, miEAA, TransmiR Transcription factors precursor

microRNAs (235):
mmu-mir-7119, mmu-mir-7225, mmu-mir-101c, mmu-mir-101a, mmu-mir-705, mmu-mir-7063, mmu-mir-7655, mmu-mir-8095, mmu-mir-7024, mmu-mir-6939, mmu-mir-5618, mmu-mir-27b, mmu-mir-6387, mmu-mir-6974, mmu-mir-132, mmu-mir-6957, mmu-mir-6999, mmu-mir-6956, mmu-mir-6922, mmu-mir-7059, mmu-mir-6964, mmu-mir-5615-1, mmu-mir-6952, mmu-mir-7671, mmu-mir-107,
mmu-mir-28a, mmu-mir-3074-1, mmu-mir-6916, mmu-mir-144, mmu-mir-139, mmu-mir-12191, mmu-mir-12201, mmu-mir-3084-1, mmu-mir-148b, mmu-mir-6905, mmu-mir-5133, mmu-mir-7648, mmu-mir-7115, mmu-mir-6912, mmu-mir-7053, mmu-mir-103-2, mmu-mir-7011, mmu-mir-5135, mmu-mir-12188, mmu-mir-6936, mmu-mir-5122, mmu-mir-339, mmu-mir-8113, mmu-mir-3064, mmu-mir-24-1,
mmu-mir-7040, mmu-mir-7652, mmu-mir-148a, mmu-mir-27a, mmu-mir-7094-2, mmu-mir-101b, mmu-mir-7002, mmu-mir-8105, mmu-mir-707, mmu-mir-338, mmu-mir-8115, mmu-mir-3473g, mmu-mir-7232, mmu-mir-7073, mmu-mir-6944, mmu-mir-6981, mmu-mir-5114, mmu-mir-3473f, mmu-mir-8107, mmu-mir-5620, mmu-mir-7079, mmu-mir-6949, mmu-mir-688, mmu-mir-8092, mmu-mir-6932,
mmu-mir-7235, mmu-mir-5710, mmu-mir-6917, mmu-mir-7214, mmu-mir-7026, mmu-mir-191, mmu-mir-5625, mmu-mir-5624, mmu-mir-496b, mmu-mir-103-1, mmu-mir-7687, mmu-mir-12187, mmu-mir-664, mmu-mir-6924, mmu-mir-3960, mmu-mir-6546, mmu-mir-3092, mmu-mir-223, mmu-mir-6966, mmu-mir-451a, mmu-mir-7665, mmu-mir-6921, mmu-mir-3473e, mmu-mir-7676-2, mmu-mir-6409,
mmu-mir-7237, mmu-mir-762, mmu-mir-7674, mmu-mir-7213, mmu-mir-24-2, mmu-mir-33, mmu-mir-468, mmu-mir-3068, mmu-mir-6928, mmu-mir-6987, mmu-mir-7020, mmu-mir-1958, mmu-mir-106b, mmu-mir-199b, mmu-mir-7042, mmu-mir-7090, mmu-mir-7118, mmu-mir-3074-2, mmu-mir-692-1, mmu-mir-7093, mmu-mir-361, mmu-mir-3075, mmu-mir-8090, mmu-mir-7065, mmu-mir-7012,
mmu-mir-2861, mmu-mir-26b, mmu-mir-425, mmu-mir-6907, mmu-mir-7005, mmu-mir-12180, mmu-mir-6979, mmu-mir-7094-1, mmu-mir-23b, mmu-mir-6376, mmu-mir-8116, mmu-mir-5103, mmu-mir-7227, mmu-mir-7043, mmu-mir-7023, mmu-mir-3098, mmu-mir-1932, mmu-mir-1898, mmu-mir-6913, mmu-mir-6919, mmu-mir-7049, mmu-mir-7676-1, mmu-mir-6980, mmu-mir-212, mmu-mir-6402,
mmu-mir-8120, mmu-mir-22, mmu-mir-1967, mmu-mir-6236, mmu-mir-6374, mmu-mir-6898, mmu-mir-5623, mmu-mir-3077, mmu-mir-3154, mmu-mir-93, mmu-mir-6973a, mmu-mir-3088, mmu-mir-7068, mmu-mir-126a, mmu-mir-7663, mmu-mir-6958, mmu-mir-8108, mmu-mir-7058, mmu-mir-1945, mmu-mir-7032, mmu-mir-7047, mmu-mir-872, mmu-mir-7019, mmu-mir-1903, mmu-mir-7037,
mmu-mir-3112, mmu-mir-345, mmu-mir-1190, mmu-mir-12185, mmu-mir-1907, mmu-mir-3069, mmu-mir-7007, mmu-mir-12200, mmu-mir-330, mmu-mir-196b, mmu-mir-3547, mmu-mir-3091, mmu-mir-7233, mmu-mir-6901, mmu-mir-326, mmu-mir-3620, mmu-mir-6366, mmu-mir-6367, mmu-mir-8097, mmu-mir-5619, mmu-mir-7029, mmu-mir-6538, mmu-mir-5123, mmu-mir-504, mmu-mir-1966,
mmu-mir-23a, mmu-mir-6984, mmu-mir-7031, mmu-mir-1938, mmu-mir-7015, mmu-mir-7001, mmu-mir-6371, mmu-mir-760, mmu-mir-135b, mmu-mir-7686, mmu-mir-6961, mmu-mir-6959, mmu-mir-6418, mmu-mir-7b, mmu-mir-1955, mmu-mir-8096, mmu-mir-3100, mmu-mir-128-2, mmu-mir-5615-2, mmu-mir-1929, mmu-mir-1930, mmu-mir-697, mmu-mir-12196, mmu-mir-25, mmu-mir-6541,
mmu-mir-6933, mmu-mir-7054, mmu-mir-6989, mmu-mir-3473d, mmu-mir-709, mmu-mir-6910, mmu-mir-202, mmu-mir-6967-1, mmu-mir-8093, mmu-mir-8109
